Organism: Mus musculus
Source: miEAA, GO Annotations indirect mature

microRNAs (31):
mmu-let-7a-5p, mmu-miR-350-3p, mmu-miR-697, mmu-miR-706, mmu-let-7g-5p, mmu-miR-202-3p, mmu-let-7b-5p, mmu-miR-5135, mmu-miR-3097-3p, mmu-miR-3082-5p, mmu-miR-10a-5p, mmu-let-7d-5p, mmu-miR-24-3p, mmu-miR-450b-3p, mmu-let-7c-5p, mmu-miR-3104-5p, mmu-let-7e-5p, mmu-miR-1961, mmu-miR-1953, mmu-miR-29a-3p, mmu-miR-98-5p, mmu-miR-665-3p, mmu-miR-362-3p, mmu-miR-695, mmu-let-7i-5p,
mmu-miR-10b-5p, mmu-let-7f-5p, mmu-miR-717, mmu-miR-329-3p, mmu-miR-339-5p, mmu-miR-3100-5p

microRNA set: interferon receptor activity (GO:0004904)
